Organism: Caenorhabditis elegans
Source: WormEnrichr library PPI Hubs BioGRID 2018
Set type: interaction partners of the named gene

Genes (10):
ccep-135 dnc-2 fem-1 fem-2 fem-3 noca-1 pkc-2 pkc-3 tra-4 ZK849.1

Gene list: par-6
